Organism: Homo sapiens
Source: Gene Ontology annotations
Aspect: biological process
Evidence codes: IDA direct assay; IMP mutant phenotype; ISS sequence or structural similarity

Genes annotated directly (4):
- SCIN (scinderin): involved in, ISS
- ACSL3 (acyl-CoA synthetase long chain family member 3): involved in, IMP (has input low-density lipoprotein particle) PMID:18003621
- RHBDD1 (rhomboid domain containing 1): involved in, IMP PMID:22624035
- LACRT (lacritin): involved in, IDA PMID:11419941

Further genes annotated to more specific terms (294):
TNFRSF11A, LEP, FGR, TLR4, EDN3, ISL1, GHRHR, MYO18A, ADCYAP1, TFR2, MYH10, PLA2G10, INHBA, ADAM8, ADORA2A, IL1B, PPID, PLA2G1B, RBP4, KISS1, VPS4B, BAIAP3, CYP4A11, DYNLL1, AIMP1,
NKX3-1, DRD2, AQP1, CACNG4, CLASP2, IER3IP1, TRPM4, VPS35, F2RL1, GABBR1, NLGN2, NMU, SNCA, DTNBP1, GALR1, RAB2B, VAMP8, GCK, SYT7, DOC2B, WLS, GATA2, ABCB11, TREM2, PRKN,
SDC4, ITGB2, FGA, POFUT3, NLGN1, ECRG4, GCG, UNC13D, IFNG, ABAT, BMP2, TGFB3, PRKACG, AACS, MCU, NEUROD1, STX4, PRKACA, GAL, EFNA5, KISS1R, RPH3A, FRMD4A, RAB3D, RAB3GAP1,
SCT, CADPS2, GRK2, TRPM5, SYT4, LAMP1, PDX1, CAMP, GOLPH3L, DAB2, SLC30A8, IGF1, ATP13A2, LRRC8A, BGLAP, SPP1, GLUD1, STAM, HNF1A, PPARG, UCN, SOX11, BLK, PTPN23, NTSR1,
CD38, ADAM9, GNAQ, RAB7A, C1QTNF3, TLR2, KMO, NR0B2, INHBB, SELENOT, RGCC, MIR199B, FFAR4, MC5R, GRP, CAPN10, NPPB, OXT, CRH, EXPH5, SYTL4, HLA-F, ITGAM, ARRB1, VPS4A,
TUNAR, ABCC8, BSG, GPLD1, ITSN1, TACR3, ADCY8, RAC1, AVPR1A, CD160, PLA2R1, CARTPT, SLC12A2, SYBU, INS, PCK2, PPP3CB, SIRT6, ABCG1, MLXIPL, ANKRD1, APBB3, SPHK2, ANG, CLASP1,
SDCBP, SLC2A2, MRGPRE, TARDBP, TMEM181, HYAL3, IL1A, RUFY4, CXCL12, CACNA2D1, MYB, HGS, FGB, PPIA, APBB1, UNC13B, GIPR, VAMP7, FGG, SNX4, JAK2, GRM5, PSMD9, FFAR1, XBP1,
HLA-DRB1, TGFB1, GATA1, CYP4F2, CADPS, ADORA3, RAB5A, SLC18A3, TSG101, TNFSF11, HCAR2, EDN1, RAB27B, PLA2G3, RETN, C1QTNF1, CHMP2A, MIF, ALOX12B, STXBP5, AVP, SYT1, OPRK1, SNF8, ARF6,
GDNF, PRKCA, PPP3CA, NMB, KLRC2, GHRH, GPER1, BAD, TM7SF3, PRKD1, SOX4, PLA2G6, VEGFC, PDCD6IP, AP1G1, GHRL, UCN3, POFUT4, CD2AP, ACSL4, TACR1, ALDOA, STX1B, ANXA2, PRKACB,
GPRC6A, OR51E2, RPH3AL, TCF7L2, P2RY1, TAC1, P2RY2, STX1A, RAB9A, CD177, NADK, OSBP, CRHR2, GPR158, TGFB2, KCNB1, POMC, CD33, C2CD2L, ADORA1, BMP6, NR1H4, CACNA1B, GNAS, SDC1,
RAB15, SCAMP5, TRPA1, ILDR1, CRHR1, ZP3, CYP19A1, HFE, SIRT3, RAPGEF3, NKX6-1, RFX6, RAB27A, NNAT, SLC6A4, DNM1L, S100A10, MICU3, ACHE, GAB2, TMED10, DOC2A, PRL, RAB8B, CHRNB2,
CASR, STXBP1, TACR2, P2RX4, AVPR1B, SMPD3, IL13, PPARD, NPR1, SYT10, INHA, SLC4A8, GOLPH3, IRS2, OXCT1, RASL10B, RAPGEF4, RAB3A, MYRIP

GO term: positive regulation of secretion
Any process that activates or increases the frequency, rate or extent of the controlled release of a substance from a cell or a tissue.
Identifier: GO:0051047
Synonyms: up regulation of secretion; up-regulation of secretion; upregulation of secretion
Parent terms: is a regulation of secretion; is a positive regulation of transport
Regulates: positively regulates secretion
Child terms with annotated genes: positive regulation of peptide secretion (111); positive regulation of gamma-aminobutyric acid secretion (1); positive regulation of icosanoid secretion (13); positive regulation of renal sodium excretion (2); positive regulation of saliva secretion (2); positive regulation of mucus secretion (2); positive regulation of pancreatic juice secretion (1); positive regulation of bile acid secretion (1); positive regulation of lactation (2); positive regulation of secretion by cell (281)
